# TG(20:3(5Z,8Z,11Z)/20:1(11Z)/18:4(6Z,9Z,12Z,15Z))

Organism: Homo sapiens
Source: Harmonizome dataset HMDB Metabolites of Enzymes
Set type: metabolite
Association: protein-metabolite associations by manual literature curation
Measurement: association by literature curation

Genes (34):
- APOE (apolipoprotein E)
- MOGAT2 (monoacylglycerol O-acyltransferase 2)
- MGLL (monoglyceride lipase)
- DGAT1 (diacylglycerol O-acyltransferase 1)
- CD36 (CD36 molecule (CD36 blood group))
- APOA4 (apolipoprotein A4)
- APOA1 (apolipoprotein A1)
- DGAT2 (diacylglycerol O-acyltransferase 2)
- APOC3 (apolipoprotein C3)
- LIPC (lipase C, hepatic type)
- LIPF (lipase F, gastric type)
- LIPE (lipase E, hormone sensitive type)
- APOA5 (apolipoprotein A5)
- SLC27A1 (solute carrier family 27 member 1)
- LPL (lipoprotein lipase)
- PNLIPRP1 (pancreatic lipase related protein 1)
- APOB (apolipoprotein B)
- CPT1A (carnitine palmitoyltransferase 1A)
- PNPLA3 (patatin like domain 3, 1-acylglycerol-3-phosphate O-acyltransferase)
- PNPLA4 (patatin like domain 4, phospholipase and triacylglycerol lipase)
- PLB1 (phospholipase B1)
- PNLIP (pancreatic lipase)
- CETP (cholesteryl ester transfer protein)
- CES1 (carboxylesterase 1)
- CPT2 (carnitine palmitoyltransferase 2)
- PNLIPRP2 (pancreatic lipase related protein 2 (gene/pseudogene))
- MOGAT3 (monoacylglycerol O-acyltransferase 3)
- LIPA (lipase A, lysosomal acid type)
- P4HB (prolyl 4-hydroxylase subunit beta)
- MOGAT1 (monoacylglycerol O-acyltransferase 1)
- MTTP (microsomal triglyceride transfer protein)
- CEL (carboxyl ester lipase)
- CPT1B (carnitine palmitoyltransferase 1B)
- LIPG (lipase G, endothelial type)

Link: http://www.hmdb.ca/metabolites/HMDB51079
